Organism: Homo sapiens
Source: Enrichr library Rummagene transcription factors
Set type: gene sets mined from supplementary tables of open-access papers
Resource: https://rummagene.com/

Genes (56):
COL3A1, LGALS1, IFITM3, FN1, CXCL14, CHGB, IFITM2, SLITRK6, FTH1, LYPD2, PTGDS, SOX4, PMEL, KRT19, KRT12, MGP, S100A4, CPE, HSPB1, ANXA2, LUM, LXN, SPCS1, COL1A2, IGFBP5,
SPARC, ANXA2P2, PPP1CC, CRYAB, NPR3, PPFIA2, COL1A1, IGFBP7, S100A10, CAMK2N1, APOE, TIMP3, PIK3R1, IGFBP4, ID3, IGFBP6, KRT13, S100A11, GSN, HSPA1A, KRT17, RPS12, ANXA1, TPM2, GSG1,
S100A6, SERPINF1, DCN, HEBP1, TAGLN, B2M

Gene set: PMC9052432-szac008 Suppl Supplementary Table s1.docx-12-ZFHX4 ZFHX4
Study: PMC9052432
